GRK2 (G protein-coupled receptor kinase 2)
Homo sapiens, KEA3, STRING.bind library

Content: physical partners from STRING

Interacting proteins (41):
GIT1, NOS3, CAV1, DRD2, CALM1, GIT2, PEBP1, GNA11, GRK7, CSNK1G1, RHO, GNA15, GRK6, EIF3D, GRK4, AKT1, NOX4, CSNK1D, CALM2, FMR1, GNAQ, GRK5, ADRB2, CSNK1G3, CSNK1G2,
CSNK1A1L, SMO, IRS1, RXFP4, ARRB2, ARR3, GNA14, CSNK1E, CSNK1A1, SAG, RAPGEF3, NCS1, CALM3, GRK3, ADRB1, ARRB1
